Gene set: positive regulation of heart contraction
Species: Homo sapiens
Database: Harmonizome dataset GO Biological Process Annotations 2025
Description: Any process that activates or increases the frequency, rate or extent of heart contraction. (Gene Ontology, GO_0045823)
Link: http://amigo.geneontology.org/amigo/term/GO:0045823
Set type: biological process
Association: gene-biological process associations from curated gene annotations
Measurement: association by literature curation

Genes (23):
ADM ADM2 ADM5 ADRA1A APELA APLN ATP1A2 ATP2A2 CHGA EDN1 EDN2 EDN3 GSK3A HRC KCNQ1 NKX2-5 NPPA PDE4D RGS2 RYR2 SCN3B TGFB2 TRPM4
